Organism: Drosophila melanogaster
Source: Alliance of Genome Resources disease annotations
Evidence codes: IEA electronic annotation

Associated genes (25):
- Balat (Beta-alanine transporter): marker via orthology, IEA based on Slc22a2 (Rno)
- CarT (Carcinine transporter): marker via orthology, IEA based on Slc22a2 (Rno)
- CG10486 (uncharacterized protein): marker via orthology, IEA based on Slc22a2 (Rno)
- CG14856 (uncharacterized protein): marker via orthology, IEA based on Slc22a2 (Rno)
- CG14857 (uncharacterized protein): marker via orthology, IEA based on Slc22a2 (Rno)
- CG17751 (uncharacterized protein): marker via orthology, IEA based on Slc22a2 (Rno)
- CG17752 (uncharacterized protein): marker via orthology, IEA based on Slc22a2 (Rno)
- CG30016 (uncharacterized protein): implicated via orthology, IEA based on Urah (Mmu)
- CG31121 (uncharacterized protein): implicated via orthology, IEA based on Abcg2 (Mmu)
- CG5592 (uncharacterized protein): marker via orthology, IEA based on Slc22a2 (Rno)
- CG6126 (uncharacterized protein): marker via orthology, IEA based on Slc22a2 (Rno)
- CG6231 (uncharacterized protein): marker via orthology, IEA based on Slc22a2 (Rno)
- CG7084 (uncharacterized protein): marker via orthology, IEA based on Slc22a2 (Rno)
- CG7333 (uncharacterized protein): marker via orthology, IEA based on Slc22a2 (Rno)
- CG7342 (uncharacterized protein): marker via orthology, IEA based on Slc22a2 (Rno)
- CG7882 (uncharacterized protein): implicated via orthology, IEA based on Slc2a9 (Mmu)
- hop (hopscotch): implicated via orthology, IEA based on Jak2 (Rno)
- Orct (Organic cation transporter): marker via orthology, IEA based on Slc22a2 (Rno)
- Orct2 (Organic cation transporter 2): marker via orthology, IEA based on Slc22a2 (Rno)
- ry (rosy): implicated via orthology, IEA based on XDH (Hsa), Xdh (Rno)
- Stat92E (Signal-transducer and activator of transcription protein at 92E): implicated via orthology, IEA based on Stat3 (Rno)
- sut1 (sugar transporter 1): implicated via orthology, IEA based on Slc2a9 (Mmu)
- sut2 (sugar transporter 2): implicated via orthology, IEA based on Slc2a9 (Mmu)
- sut3 (sugar transporter 3): implicated via orthology, IEA based on Slc2a9 (Mmu)
- Uro (Urate oxidase): implicated, CEA (P{NIG.7171R}unspecified) PMID:35381951; CEA (P{TRiP.HMC06403}unspecified) PMID:37164019 | implicated via orthology, IEA based on Uox (Mmu), Uox (Rno)

Further genes annotated to more specific terms (6):
Sec61alpha CG31661 Muc11A CG31926 Muc12Ea CG31928

Disease: hyperuricemia
An acquired metabolic disease that has material basis in an abnormally high level of uric acid in the blood.
Identifier: DOID:1920
Synonyms: blood urate raized; uricacidemia
Parent terms: is a acquired metabolic disease; is a Pathologic Processes
Child terms with annotated genes: autosomal dominant tubulointerstitial kidney disease (6)
